Pyloric stenosis
Homo sapiens, Enrichr library Jensen DISEASES

Set type: genes associated with a disease
Resource: http://diseases.jensenlab.org/

Genes (10):
MIR3978, SNORD96B, AMMECR1, IDI1, RTL9, CLMP, KCNE5, NOS1, GUCY2F, TMEM164
